Disease: hereditary spastic paraplegia 55
Species: Drosophila melanogaster
Database: Alliance of Genome Resources disease annotations
Description: A hereditary spastic paraplegia that has material basis in mutation in the C12ORF65 gene on chromosome 12q24.
Identifier: DOID:0110807
Synonyms: autosomal recessive spastic paraplegia 55; autosomal recessive spastic paraplegia type 55; SPG55
Parent terms: is a autosomal recessive disease; is a hereditary spastic paraplegia
Evidence codes: IEA electronic annotation

Associated genes (1):
- CG30100 (uncharacterized protein): implicated via orthology, IEA based on MTRFR (Hsa)
